Compound: SKF 38393
Species: Homo sapiens
Database: Probes & Drugs

Targets (25):
- ADCY8 (adenylate cyclase 8): biochemical pActivity 7.15
- ADRA2C (adrenoceptor alpha 2C): biochemical pActivity 6.61; cellular pActivity 6.47
- HPGD (15-hydroxyprostaglandin dehydrogenase): biochemical pActivity 4.4
- FFP: biochemical pActivity 4.1
- DRD1 (dopamine receptor D1): partial agonist; biochemical pActivity 6.5; cellular pActivity 6.72
- HTR2A (5-hydroxytryptamine receptor 2A): biochemical pActivity 5.21
- DRD3 (dopamine receptor D3): biochemical pActivity 5.3
- KDM4E (lysine demethylase 4E): biochemical pActivity 4.7
- ADCY5 (adenylate cyclase 5): biochemical pActivity 7.15
- MAPT (microtubule associated protein tau): biochemical pActivity 5.05
- MEX-5: biochemical pActivity 4.62
- DRD4 (dopamine receptor D4): biochemical pActivity 4.46
- ADCY3 (adenylate cyclase 3): biochemical pActivity 7.15
- ADCY2 (adenylate cyclase 2): biochemical pActivity 7.15
- GFER (growth factor, augmenter of liver regeneration): biochemical pActivity 5.27
- REP: biochemical pActivity 5.58
- BLM (BLM RecQ like helicase): biochemical pActivity 6.5
- DRD5 (dopamine receptor D5): partial agonist; biochemical pActivity 7.0
- DRD2 (dopamine receptor D2): biochemical pActivity 5.93; cellular pActivity 4.41
- ADCY4 (adenylate cyclase 4): biochemical pActivity 7.15
- ADCY6 (adenylate cyclase 6): biochemical pActivity 7.15
- ALDH1A1 (aldehyde dehydrogenase 1 family member A1): biochemical pActivity 4.4
- ADCY1 (adenylate cyclase 1): biochemical pActivity 7.15
- KDM4C (lysine demethylase 4C): biochemical pActivity 4.82
- HTR1A (5-hydroxytryptamine receptor 1A): biochemical pActivity 5.51
